Organism: Sus scrofa
Source: Gene Ontology annotations
Aspect: cellular component
Evidence codes: IEA electronic annotation

Genes annotated directly (1):
- A0A8W4FHE4: part of, IEA

GO term: BCOR complex
A protein-containing complex that monoubiquitinates histone H2A on K119, thus it facilitates the maintenance of the transcriptionally repressive state of some genes, such as BCL6. It consists of the corepressor BCOR or BCORL1, a Polycomb group (PcG) and a SCF ubiquitin ligase subcomplexes. In mammals, the core subunits of the complex include the PcG and PcG-associated proteins NSPC1, RING1, RNF2, and RYBP and the components of the SCF ubiquitin ligase, SKP1, and FBXL10.
Identifier: GO:0140261
Synonyms: BCL6 corepressor (BCOR) complex; BCOR/BCORL1 complex; non-canonical BCOR-PRC1.1 complex; non-canonical PRC1-BCOR complex; PRC1.1 complex
Parent terms: is a nuclear ubiquitin ligase complex
